Transcription factor: FOXG1 (forkhead box G1)
Species: Homo sapiens
Database: ChEA3 tissue library, endocrine glands
Content: genes co-expressed with the factor in samples of this tissue

Co-expressed genes (300):
TAGLN3, DAB1, AP000647.3, CNGA3, CCL20, MTNR1B, TNFSF15, KCNF1, LCE1F, MMP10, ENTPD3, STC1, DHRS9, ADAM19, CUBNP2, DEFB4A, KPRP, CTD-2195M15.1, EDNRA, MMP8, AREG, C5orf52, ST8SIA2, C1orf94, CNIH3,
AC093787.1, RP11-15E1.6, CCDC70, IL36B, SPRY2, ADAMTS14, IFNA13, NPBWR1, CCKAR, LAMC2, RP11-447E20.1, IGKV1OR-2, RALA, CHRNA1, CCNA1, IL36G, ATP6V0A4, SOX17, AP000619.5, ANO4, DEFB4B, SCEL, TTC29, HS3ST5, TACR1,
CCL3L1, KRT18P16, TPTE2P3, PCDHGC5, TLK2P1, THAP8, SLC25A14P1, STRA8, RP11-726G23.12, CTD-2132H18.5, SEPTIN10P1, TRIM60P13, RP1-321E8.5, KRT18P46, OTX2, NUCKS1P1, AC005255.5, ZSCAN5B, OR2R1P, RP11-292B8.2, KRT16P3, ST13P2, RBM46, KRT18P25, IRX5,
MEIOB, ZNF723, GCKR, APOOP5, ATF4P3, AK4P6, TEX14, KRT18P65, KRT18P38, RP11-50D9.1, RGMB, WHR1B, STMN2, KRT18P55, FABP5P11, CYCSP45, MXRA5Y, AC092718.1, CCL3, CCDC121, MAP4K4, FRG1GP, EZHIP, COX6CP13, RPL21P119,
RP11-123C21.2, SMARCAL1, THAP11, HMGB1P21, ZNF736P9Y, STEAP1, RP11-188I24.1, ASCL1, ZNF735, ACY3, ST13P18, CLPS, OSBPL5, LIPK, MTND5P13, KLHL32, RP11-458F8.3, ZC2HC1B, NUDT18, AC006116.27, SPINK2, RP11-67P15.1, PDHA2, SPANXN1, GAPDHP32,
PRSS3, ZSCAN4, KLF17, GAL, CDHR2, BIK, RP11-346D6.4, RP11-1396O13.2, PSMC1P11, XAGE5, RPL17P44, RPL21P10, PNLIPRP3, CEP63, AC138645.2, CXCL6, XXBAC-BPG170G13.31, MANEAL, CTNNA2, TGFBI, LARS2, SPTSSB, SNCB, RPL31P61, PSMA8,
PAGR1, TAF12, AC073900.4, UTF1, IL37, ZP4, RPL7AP64, NECAB1, CTD-2355J17.2, TNFSF18, PLAU, GCNT1P4, IL1A, ANKRD54P1, ENO1P1, REC8, AC016712.2, SEC11B, CCL11, PKD2L2, NT5E, FAM193A, DAZL, CLEC14A, FBXL21P,
LGALS14, PTPRU, MAGEH1, SPDL1, OR5BA1P, F2RL1, ABHD10, RP11-53M11.5, CLDN18, CTH, KCND1, KHDC3L, CXCL3, XDH, GPR153, ANP32BP1, CCL7, AC000041.8, ANKRD18CP, ANXA2, AKAP6, NFATC2IP, EXOC1, NOP16, SIM2,
DAW1, GRIN3B, UPF3B, SPATA3, CDK17, NDST4, S100PBP, SEMA4B, SLC18B1, TSPAN13, GRIP1, NDE1P2, AKAP12, LCE1E, WFDC9, ZMYND10, SPOCD1, GSX2, TCEAL5, FOXF1, COX7A2L, RGR, MUC21, SHLD2P3, DENND10P1,
BLOC1S1, EHMT2, SUFU, MTND4P6, GPAT2, RP11-543P15.1, CLGN, WASH7P, FCRL1, SNAP91, PRSS12, BTC, GRB14, SEMA4F, ADGRD2, RPL34P1, IL1B, ANTXR2, VN1R1, CEP19, RP11-365F18.3, RPS24P8, C19orf38, OR6K1P, PANX1,
SLC19A4P, AC006987.4, B3GALNT1, DNAH12, SHLD2P1, RP11-77H9.1, POU2F2, DNAJB5P1, P4HA2, YPEL1, RHEBL1, ZPLD1, CARD10, H2BC1, TREM1, ANKRD30BP3, TBX21, NPTXR, CXCL5, AQP7P2, RP11-290P14.2, CSF2, CCL3L3, AC092570.4, NKAIN3,
UTP14A, MARCHF8, ERVFRD-1, FST, LCE3D, IL1RAPL1, SPMIP10, GPR21, ITGA6, DUSP5, SPOCK1, FFAR1, RP11-350G24.2, RPL26P34, RP3-403A15.1, ZNF804A, PTPN12, FDX1P1, PLEKHD1, RP11-312J18.5, PLEKHA8P1, RP1-273G13.1, ATP12A, PSAT1P3, WLS
